Organism: Homo sapiens
Source: Enrichr library GeDiPNet 2023
Set type: genes associated with a disease
Resource: http://gedipnet.bicnirrh.res.in/

Genes (314):
CAMK2A, ELN, CHRM3, AKT3, GPC4, MMP14, SOS1, TBX3, WNT4, PTPN11, NODAL, DYNC2I1, PIK3R2, HDAC8, PHGDH, PAH, GTF2E2, HNRNPK, FLNB, GP1BB, GPC6, KANSL1, PEX13, DTNA, IFT81,
MKKS, GTF2H5, ARHGAP31, IGF1R, RPL15, SOX4, PDHA1, PCSK5, AMER1, NDUFA2, NDUFA9, PEX1, SHOC2, DVL3, ROR2, COMT, CD96, KDM6A, WASHC5, SDHA, CHD7, FRAS1, CPLX1, TFAP2B, NSD2,
PNKP, PIEZO2, XYLT1, NDUFS3, TMEM260, SIK1, PET100, PEX3, SMG9, B3GLCT, NDUFB11, ANKRD11, FREM2, MYRF, MEOX1, PIGL, LETM1, SNRPB, EPO, TTC7A, LIMK1, NDUFA13, COX7B, CDK13, STRA6,
TP63, FGFR1, ACVR2B, LONP1, ERCC3, PIK3CA, IGBP1, RAB23, RAF1, PEX10, FBN1, TACO1, BCOR, CTU2, AHI1, OTUD6B, UBR1, SOX2, TCTN3, CREBBP, NXN, ARVCF, DGCR6, NEK9, VAC14,
NOTCH3, ARCN1, PACS1, HYMAI, NDUFV1, VPS13B, MASP1, HIRA, CACNA1D, SCN4A, CDKL5, ARX, SLC25A22, ASXL1, UBE3B, FOXC2, DGCR8, RPL35A, TGDS, NDUFV2, SIX6, AAR2, MAPK1, CCDC22, PEX11B,
RREB1, RPL5, CITED2, HRAS, SMC1A, VIPAS39, NDUFAF2, RSPO2, PQBP1, KAT6A, NAA10, SURF1, NDUFS2, CCBE1, BRAF, RNF113A, GNAO1, FTO, KCNA1, ERCC2, PEX5, COX15, TAPT1, GATA5, CHST3,
YY1AP1, SETD5, STAMBP, MPLKIP, FADD, TALDO1, ARID1B, MGAT2, GTF2IRD1, CTBP1, PEX19, SEC24C, FIG4, DPH1, FGFR2, VPS33B, JAG1, PIGQ, NKX2-5, TXNL4A, JMJD1C, CEP120, GATA6, GDF6, KRAS,
NR2F2, PPP1CB, FLI1, NDUFAF6, NSD1, CRKL, PEX26, PLAGL1, RPL11, FGFRL1, NONO, PEX6, NDUFA12, ECHS1, DYNC2LI1, ATRX, PIGP, COL11A2, ADAMTS10, DDX11, C2CD3, HOXA13, SPECC1L, EVC2, SLC19A3,
MAP2K1, TKT, TRIM8, NDUFS1, GLI1, KMT2A, GDF1, GPC3, GLI3, SLC19A2, BMP2, MTFMT, TBX5, GJA1, TBX1, ZEB2, BCR, GTF2I, UBE2A, CDC45, CLIP2, RAC1, LRP5, SLC25A1, FBN2,
LARS2, FOXRED1, DGCR2, SMN1, CCDC174, B3GALT6, RFC2, SLC29A3, PALB2, SKIC2, EVC, KMT2D, FOXP4, RAD21, FOXF1, PEX16, LTBP2, ESCO2, CKAP2L, WHCR, PUF60, EXT2, EP300, NRXN1, HYLS1,
PORCN, NDUFA10, ATN1, STXBP1, NEUROD2, POLA1, DLL4, CEP57, NOTCH2, EFTUD2, ECE1, CASK, ARID1A, PEX2, STIM1, ACADVL, PKD1L1, MED12, NDUFS8, THOC6, GATA4, TAB2, NKX2-1, SKIC3, ABL1,
BAZ1B, PEX12, XYLT2, WT1, SALL4, DHCR7, LRP2, ZIC3, SMC3, YES1, STPG4, GDF3, MGP, CANT1, HCCS, UFD1, RIT1, CEP290, TBL2, CNTNAP2, NDUFS7, PEX14, ESS2, IRX4, TRAIP,
LIPT1, SCN2A, RPS6KA3, MEIS2, COXFA4, CCND2, MMP2, NDUFAF5, NDUFS4, KAT6B, TMEM94, SEMA3E, NIPBL, FANCI

Gene list: Ventricular Septal Defect
